regulation of histone methylation (GO:0031060)
Caenorhabditis elegans, WormEnrichr library GO Biological Process AutoRIF

Set type: genes linked to the term through PubMed papers that mention both

Genes (84):
- jmjd-3.1 (JmjC domain-containing protein;Lysine-specific demethylase jmjd-3.1)
- lsd-1 (Lysine-specific histone demethylase)
- jmjd-1.1 (JmjC domain-containing protein)
- sir-2.1 (NAD-dependent protein deacetylase sir-2.1)
- ego-1 (RNA-directed RNA polymerase)
- zfp-1 (Zinc finger protein zfp-1)
- fog-3 (Anti-proliferative protein domain-containing protein)
- egl-15 (Myoblast growth factor receptor egl-15;receptor protein-tyrosine kinase)
- hpl-1 (Chromobox protein homolog hpl-1)
- lsy-27 (Zinc finger protein lsy-27)
- mys-1 (Histone acetyltransferase Tip60 homolog)
- prmt-5 (Protein arginine N-methyltransferase 5)
- nrde-1 (Dynein regulatory complex subunit 7;SWIM-type domain-containing protein)
- sams-1 (putative S-adenosylmethionine synthase 1)
- lin-11 (Protein lin-11)
- tlk-1 (Protein kinase domain-containing protein;Serine/threonine-protein kinase tousled-like 1)
- tra-1 (Sex-determining transformer protein 1)
- daf-7 (Dauer larva development regulatory growth factor daf-7)
- ekl-1 (Tudor domain-containing protein)
- nrde-2 (Nuclear exosome regulator NRDE2)
- htz-1 (Histone H2A.V)
- drh-3 (Helicase ATP-binding domain-containing protein)
- pie-1 (Pharynx and intestine in excess protein 1)
- wdr-5.2 (WD repeat-containing protein wdr-5.2)
- nrde-3 (Nuclear RNAi defective-3 protein)
- mab-5 (Homeobox protein mab-5)
- set-1 (Histone-lysine N-methyltransferase set-1;SET domain-containing protein)
- anmt-1 (Nicotinamide N-methyltransferase)
- lin-35 (Retinoblastoma-like protein homolog lin-35)
- mes-3 (Polycomb protein mes-3)
- lin-12 (lin-12/Notch intracellular domain)
- mes-2 (Histone-lysine N-methyltransferase mes-2)
- let-418 (Protein let-418)
- utx-1 (JmjC domain-containing protein)
- egl-5 (Homeobox protein egl-5)
- set-2 (Histone-lysine N-methyltransferase set-2)
- dot-1.1 (Histone-lysine N-methyltransferase, H3 lysine-79 specific)
- rbr-2 (Lysine-specific demethylase rbr-2)
- hpl-2 (Chromobox protein homolog hpl-2)
- daf-16 (Forkhead box protein O)
- cbp-1 (Protein cbp-1)
- nurf-1 (Bromo domain-containing protein;Bromodomain-containing protein;DDT domain-containing protein;Nucleosome-remodeling factor subunit NURF301;Nucleosome-remodeling factor subunit NURF301-like)
- his-24 (Histone 24)
- daf-12 (Nuclear hormone receptor HR3;Nuclear hormone receptor family member daf-12)
- wdr-46 (WD repeat-containing protein 46)
- unc-4 (Homeobox protein unc-4)
- lig-4 (DNA ligase IV)
- mes-6 (Polycomb protein mes-6)
- nhr-23 (Nuclear hormone receptor family member nhr-23)
- egl-1 (Programmed cell death activator egl-1)
- lag-2 (Protein lag-2)
- npr-3 (Neuropeptide receptor 3)
- ash-2 (B30.2/SPRY domain-containing protein;Set1/Ash2 histone methyltransferase complex subunit ash-2)
- set-16 (PHD-type domain-containing protein)
- jhdm-1 (JmjC domain-containing histone demethylation protein 1)
- rad-51 (DNA repair protein RAD51 homolog)
- blmp-1 (B lymphocyte-induced maturation protein 1 homolog)
- mys-2 (Histone acetyltransferase)
- dpy-30 (Dosage compensation protein dpy-30)
- cep-1 (Transcription factor cep-1)
- ceh-22 (Homeobox domain-containing protein;Homeobox protein ceh-22)
- set-4 (Histone-lysine N-methyltransferase Suv4-20)
- ajm-1 (Apical junction molecule;Apical junction molecule ajm-1)
- nrde-4 (ANK_REP_REGION domain-containing protein)
- him-8 (C2H2-type domain-containing protein)
- jmjd-2 (Lysine-specific demethylase 4)
- spr-5 (Lysine-specific histone demethylase 1)
- wsp-1 (CRIB domain-containing protein)
- mes-4 (Histone-lysine N-methyltransferase mes-4)
- rad-54.L (DNA repair and recombination protein RAD54-like)
- wdr-5.1 (WD repeat-containing protein wdr-5.1)
- lys-9 (Glycoside hydrolase family 25 protein)
- set-18 (Histone-lysine N-methyltransferase set-18)
- lin-61 (Protein lin-61)
- gad-3 (putative aldehyde oxidase gad-3)
- fcd-2 (FANCD2)
- jmjd-1.2 (JmjC domain-containing protein;Lysine-specific demethylase 7 homolog)
- rha-1 (ATP-dependent RNA helicase A;RNA helicase)
- rbbp-5 (Retinoblastoma-binding protein homolog 5)
- lys-4 (LYSozyme)
- htas-1 (Histone H2A)
- ptr-4 (SSD domain-containing protein)
- lin-40 (DIOX_N domain-containing protein;ELM2 domain-containing protein)
- cec-3 (Chromo domain-containing protein cec-3)
